Organism: Homo sapiens
Source: Enrichr library Descartes Cell Types and Tissue 2021
Set type: marker genes of a cell type
Resource: https://descartes.brotmanbaty.org/bbi/human-gene-expression-during-development/

Genes (74):
TMOD1, RHAG, ACKR1, CPOX, SLC6A9, IL40, ACHE, SLC38A5, RNU6-670P, A4GALT, ANK1, DNAJA4, TDH, ASIC4, EIF5AP2, ACSBG1, FLACC1, GYPA, SPTB, SLC4A1, UBAC1, RNU6-1057P, ABCB10, RFESD, EPOR,
SLC25A37, TRIM10, ODAD4, PIGQ, SPTA1, CD46P1, RHD, SEC14L3, ERFE, RHCE, RPS3P6, MIR144, HDC, SLC22A4, EPB42, FKBPL, TSPAN17, KCNH2, KLF1, SHISA7, XG, ALAS2, SPMAP2L, SLC25A21, TRAK2,
KEL, U6, HBBP1, GRASLND, PPT2, ABCC13, SLC14A1, ABCB5, SEC14L4, KRT13, MINPP1, OSBP2, PTH2R, GYPB, UROS, ALAD, ADAM7, ART4, TFRC, ANKRD61, Y RNA, GYPE, FHDC1, ADD2

Set: Erythroblasts in Liver
